# GJB1

Organism: Homo sapiens
Source: miEAA, miRTarBase mature

microRNAs (53):
- hsa-miR-3184-5p
- hsa-miR-4632-5p
- hsa-miR-1306-5p
- hsa-miR-6891-5p
- hsa-miR-4283
- hsa-miR-4763-5p
- hsa-miR-7113-3p
- hsa-miR-335-5p
- hsa-miR-4768-3p
- hsa-miR-423-5p
- hsa-miR-3173-3p
- hsa-miR-4469
- hsa-miR-7843-5p
- hsa-miR-6511b-5p
- hsa-miR-4511
- hsa-miR-6894-3p
- hsa-miR-6721-5p
- hsa-miR-6833-3p
- hsa-miR-4686
- hsa-miR-4779
- hsa-miR-6085
- hsa-miR-103a-2-5p
- hsa-miR-4768-5p
- hsa-miR-4722-5p
- hsa-miR-7110-3p
- hsa-miR-3133
- hsa-miR-4685-5p
- hsa-miR-660-3p
- hsa-miR-4287
- hsa-miR-6784-3p
- hsa-miR-942-5p
- hsa-miR-4685-3p
- hsa-miR-4763-3p
- hsa-miR-6817-3p
- hsa-miR-6845-3p
- hsa-miR-5001-3p
- hsa-miR-6764-5p
- hsa-miR-4436b-3p
- hsa-miR-6873-3p
- hsa-miR-6813-5p
- hsa-miR-6735-5p
- hsa-miR-6862-3p
- hsa-miR-502-5p
- hsa-miR-6879-5p
- hsa-miR-1286
- hsa-miR-873-5p
- hsa-miR-6837-5p
- hsa-miR-1207-5p
- hsa-miR-6867-3p
- hsa-miR-1915-3p
- hsa-miR-6802-3p
- hsa-miR-6746-5p
- hsa-miR-6811-5p
